Organism: Homo sapiens
Source: KEA3, PhosphoNetworks.rawKSI library
Content: substrates found on protein microarrays (PhosphoNetworks)

Substrates (22):
- TOX (thymocyte selection associated high mobility group box)
- WDR45B (WD repeat domain 45B)
- HLCS (holocarboxylase synthetase)
- EZH1 (enhancer of zeste 1 polycomb repressive complex 2 subunit)
- TIMM23 (translocase of inner mitochondrial membrane 23)
- NEK3 (NIMA related kinase 3)
- ECHS1 (enoyl-CoA hydratase, short chain 1)
- XRCC1 (X-ray repair cross complementing 1)
- PLCD4 (phospholipase C delta 4)
- TMIGD2 (transmembrane and immunoglobulin domain containing 2)
- MYRF (myelin regulatory factor)
- NFATC4 (nuclear factor of activated T cells 4)
- NDUFB4 (NADH:ubiquinone oxidoreductase subunit B4)
- TOE1 (target of EGR1, exonuclease)
- CSRP3 (cysteine and glycine rich protein 3)
- TBC1D10B (TBC1 domain family member 10B)
- HSFX1 (heat shock transcription factor family, X-linked 1)
- RSBN1 (round spermatid basic protein 1)
- NEUROD1 (neuronal differentiation 1)
- AIRE (autoimmune regulator)
- MYF6 (myogenic factor 6)
- EXOSC7 (exosome component 7)

Kinase: VRK1 (VRK serine/threonine kinase 1)
